Organism: Homo sapiens
Source: Enrichr library ARCHS4 Kinases Coexp
Set type: genes whose expression correlates most with the named gene across public RNA-seq samples
Resource: http://amp.pharm.mssm.edu/archs4

Genes (299):
TACC1, GPBP1L1, TEP1, HIVEP2, SFPQ, SNX18, UBTF, RNF213, KLF13, RANBP2, SF1, ARAP2, ERBIN, PIK3R1, VCPIP1, PTPRJ, SMG1P5, SYNE2, NLRC5, SORL1, VPS13D, AFF1, NUP153, SIPA1L3, UBR5,
SPEN, CDV3, DIP2B, EPG5, CREBBP, MBNL1, PURB, AKNA, SON, UHMK1, AC013399.3, RNF169, DYRK2, CHD3, OR7E46P, USP32P2, RIC1, DIDO1, BLTP1, MED13, NOTCH2, RICTOR, SMG1, ARHGEF18, ARFGEF2,
AKAP13, ANKRD13A, TRIO, NUP210, STK24, ATP8B2, KDM5C, ZNF592, BLTP2, DICER1, DOCK11, POM121C, SLC12A6, JAK1, EIF2AK3, MARF1, PDS5A, NSD1, PLEKHA2, CCDC88C, ATP11B, NR2C2, UBP1, PTPRC, RALGAPB,
PARP4, SRRM2, NFAT5, CHD1, WDFY3, MED13L, KIF13A, GNA13, PIKFYVE, KDM7A, UPF1, ZBTB40, DMXL1, DIAPH1, KMT2A, ZNF407, MLLT6, SETD5, ITSN2, ASH1L, TLN1, RBM33, AHNAK, BPTF, PRPF8,
ZZEF1, AHSA2P, MTOR, RESF1, DENND4C, HECTD1, TRIP12, TRRAP, HUWE1, NCOR2, VPS13C, CEP350, ICE1, BIVM-ERCC5, LRBA, HIPK1, PTAR1, PHF20L1, SEC16A, INPP4A, GVINP1, USP34, ADAR, CDK12, LPP,
INO80, SYNE1, HAPSTR1, EP300, SCAF8, TNKS2, ZFYVE26, HERC1, SETX, DNAJC13, RBM39, HTT, ZNRF2, NCOA2, BCL2, AFF4, JADE2, MGA, KMT2C, ARGLU1, FAM53B, SYNE3, KMT2D, ZBTB37, FNBP4,
CTB-133G6.1, OGA, MYCBP2, KHNYN, CNOT1, TRPM7, CEP192, REST, MYH9, SLK, CARD11, IKZF1, KRIT1, NUMA1, PIK3CA, NIPBL, OGT, PANK3, DOCK8, RREB1, MYO9B, ELK4, KDM2A, SMG1P1, SIK3,
RPS26P8, DOCK2, CHD8, ATM, SMCR8, UTRN, RPL4, SEPTIN9, CTD-2207O23.3, BAZ2A, MCL1, KDM4C, ASXL2, PTP4A2, TASOR2, MYSM1, HIPK3, CHD2, CBL, MEX3C, CHD4, WASH5P, ZNF609, ETS1, SUPT6H,
DDX6, TAOK1, SPOPL, HECTD4, AHCTF1, ARFGEF1, PRKDC, SP3, ANKRD17, MCM3AP, OR7E126P, PCNX1, DLG1, TNRC18, VPS13A, RLIM, TAF1, BIRC6, CUL9, MAML1, ZFP91, IGF2R, CICP14, ZC3H11A, ARID1A,
USP7, ITPR2, RAPGEF1, EIF4B, LYST, ATXN1L, TCF20, RP11-488L18.4, PCNX3, PCYT1A, SMCHD1, UBR4, PPP4R3A, MED12, PLCG2, HNRNPU, IQGAP1, OTUD4, UGGT1, PHF3, TRANK1, ITGA4, CFLAR, AGFG1, ACIN1,
ZBED6, RBL2, TCF7, KAT6A, DNAJC10, ZNF217, PRR14L, MAN2A1, GCN1, WAPL, SPTBN1, SSH2, DYRK1A, USP24, RP11-274B21.1, LPGAT1, LENG1, PRRC2B, WASHC4, TRAPPC10, EEF2, BTAF1, NUFIP2, KDM3B, ESYT2,
SP1, AP000769.1, SPG11, STRN, VPS13B, OSBPL8, WDR26, DNAH1, DENND4A, MACF1, ATG2B, SETD1B, STK4, WNK1, PICALM, DENND11, MPRIP, MAP3K1, NOP9, ASXL1, LNPEP, PCF11, SRCAP, LENG8

Gene list: CDK13 human kinase ARCHS4 coexpression
